congenital diarrhea 7 with exudative enteropathy
Rattus norvegicus, Rat Genome Database disease ontology annotations

A congenital diarrhea characterized by early-onset nonbloody watery diarrhea and unresponsiveness to soy-based or elemental formulas that has material basis in homozygous or compound heterozygous mutation in the DGAT1 gene on chromosome 8q24.

Identifier: DOID:0060778
Synonyms: congenital chronic diarrhea with exudative enteropathy; congenital chronic diarrhea with protein-losing enteropathy; congenital chronic diarrhoea with exudative enteropathy; congenital chronic diarrhoea with protein-losing enteropathy; congenital diarrhoea 7 with exudative enteropathy; DIAR7
Parent terms: is a autosomal recessive disease; is a congenital diarrhea; is a Infantile Diarrhea
Evidence codes: ISO sequence orthology

Genes annotated directly (1):
- Dgat1 (diacylglycerol O-acyltransferase 1): ISO from OMIM; ISO from ClinVar PMID:16199547
